microRNA set: Klhl18
Species: Mus musculus
Database: miEAA, miRTarBase mature

microRNAs (4):
mmu-miR-15a-5p, mmu-miR-34b-5p, mmu-miR-758-3p, mmu-miR-7b-5p
